Organism: Sus scrofa
Source: Gene Ontology annotations
Aspect: biological process
Evidence codes: IEA electronic annotation

Genes annotated directly (1):
- SULT1E1 (sulfotransferase family 1E member 1): involved in, IEA

GO term: estrogen catabolic process
The chemical reactions and pathways resulting in the breakdown of estrogens, C18 steroid hormones that can stimulate the development of female sexual characteristics. Also found in plants.
Identifier: GO:0006711
Synonyms: estrogen breakdown; estrogen catabolism; estrogen degradation; oestrogen catabolic process; oestrogen catabolism
Parent terms: is a steroid catabolic process; is a estrogen metabolic process; is a hormone catabolic process
